Organism: Homo sapiens
Source: Probes & Drugs

Targets (6):
- CYP3A4 (cytochrome P450 family 3 subfamily A member 4): biochemical pActivity 6.0
- HTT (huntingtin): biochemical pActivity 4.95
- LMNA (lamin A/C): biochemical pActivity 4.85
- MAPK14 (mitogen-activated protein kinase 14): biochemical pActivity 5.52
- MMP13 (matrix metallopeptidase 13): biochemical pActivity 4.6
- RORC (RAR related orphan receptor C): biochemical pActivity 4.85

Compound: PD217604
